Organism: Homo sapiens
Source: ChEA3 tissue library, ovary
Content: genes co-expressed with the factor in samples of this tissue

Co-expressed genes (300):
GCG, MAB21L1, FREM2, BRINP3, SPANXN2, CH17-262O2.1, CYSLTR2, PDE4DIPP1, IL1RAPL2, NEXMIF, RGS21, CTD-2126E3.5, SHISAL2B, BMS1, OR13C4, DNAH11, MYH15, ZAR1, NBEA, TERF1P2, ANKRD18B, FREM1, DDX10P2, SYCP2L, PLAAT1,
CCDC73, SLC10A4, ATP8B5P, SAAL1, RPL23AP65, RNF17, OVCH2, NXF5, KERA, CPAP, C6orf163, CNTD1, NLGN1, PEBP1P1, LIN28B, OR11K1P, ITGB1BP2, EFCAB5, SLC30A8, CNTN5, BP-21264C1.1, TOPORSLP, ANKRD18A, TAF5, SPDYE4,
NF1P8, BMS1P8, DPY19L2P1, ULK4P2, FMO6P, NWD2, POLQ, ANKUB1, CXorf65, HNRNPCP2, PPFIA2, RP11-241F15.1, TPTE2P1, HNRNPA3P5, ARMCX2, AC093616.4, SLC4A10, KRT222, SNCA, OR14A2, OR8U3, KRT1, HSPD1P1, RPS26P4, CEP170P1,
AC005488.11, HAPLN1, NPIPB1P, TRIM49, TRIM49B, NF1P9, NF1P7, CNTRL, BPIFA1, KIF14, FSIP1, LYLDT1, FKBP6, OR13G1, OR9G3P, ZNF658B, HMGB3P18, RP11-585F1.6, ZNG1E, CTAGE1, NAALAD2, HPSE2, HNRNPKP4, TRIM51BP, MTBP,
AFP, MTND1P15, AP000648.3, ZNF705EP, PSG8, CTD-2313N18.8, ABCC12, ANAPC1, RP11-578F21.6, AK6P2, OR5AR1, CTB-134H23.2, RP11-669B18.1, RPL9P18, FAM25BP, C9orf43, CH17-262O2.2, MYH13, FMO2, CH17-260O16.1, GTF2IP5, OR7E37P, ANKRD30A, SUN5, MS4A18,
WIF1, AP000445.2, AC083899.3, GHRHR, GPC5, TRIM51EP, OR4D1, OR14I1, OR2L3, OR6N2, RP11-213G2.3, RP11-527L4.9, DCX, RAG1, SMR3B, CLCN3P1, SLC17A6, OR51F1, SMG1P2, TRIM49C, OR11H12, OR10D4P, OR5B17, CCDC175, ST13P12,
OR8H3, OR8H2, INTS4P2, DEFB107A, FRG2EP, BMS1P9, SPATA31A3, SPDYE7P, OR4K8P, ZNF705CP, BMS1P4, TOX4P1, FSHB, RP11-114F3.2, GLYATL1B, GOLGA8UP, SLC26A5, TRIM64B, KIR2DL2, OR5B2, OR7E145P, RGPD6, ZNF705B, GJA10, RP11-216M21.8,
SLC22A24, CR1L, AUNIP, OR6K2, RP11-111F5.5, OR5M13P, AC108938.3, INTS4P1, POM121L2, ANKRD20A2P, RP11-56P9.11, PRAMEF15, HNRNPA3P13, C1orf105, AQP7P5, HNRNPCL3, PRAMEF20, OR51M1, MYO1H, UBTFL1, OR2L2, ZNF840P, HSPD1P3, AC079395.1, TRIM64DP,
NXF4, RP11-632K20.2, KRTAP21-1, RP11-707M1.9, ANK3, NUTM1, OR5AK2, AC004980.8, CNKSR2, RP11-114H24.2, SPATA31A1, TRIM77, OR8U1, OR10D3, DEFB107B, HFM1, KRT39, BTG4, RP11-51L5.4, NF1P10, OR2M4, SLC10A5, GRXCR2, TCP11X2, OR1F2P,
CASP5, SPO11, DEFB119, DNAI3, OR13C3, SSU72L3, UMOD, PDS5B, POP1, RP11-313I2.7, ADGRF5P2, ELP1, CTD-2114J12.1, OR4D10, CIMIP6, TRIM51CP, NPIPB8, PNLIPRP2, TRIM77BP, ABCC11, RP11-439M15.1, GPHRA, OR2L13, RP11-707M1.1, SMR3A,
CWC27, AC006548.19, RP11-163O19.16, PRAMEF22, GOLGA8DP, TRIM64FP, PPM1E, DDX4, OR5D14, OR4C7P, OR4D2, TCP11X1, LRRC72, CENPBD2P, OR5I1, OR1A1, CHEK2P2, PRAMEF25, OR52B1P, DEFB108B, LRRC37A11P, CLCA2, PRAMEF30P, RP11-368J21.3, RP11-313I2.10,
VWA8, OR1F1, DEFB108E, ZNF658, CTD-2132H18.5, TRIM53CP, ARMC12, DEFB116, PNLIPRP3, OR9I1, NAA16, ZNF285CP, OR4K15, KRT28, MTCYBP3, PGLYRP3, ADH5P4, POTEC, CNBD1, DGAT2L6, BMS1P16, ZNF734P, OR2T1, RP11-460N11.2, IZUMO3

Transcription factor: PAX6 (paired box 6)
